Organism: Mus musculus
Source: UniBind robust binding sites (part 2 of 2)
Method: ChIP-seq peaks with a well-placed motif match, within 1000 bases of a transcription start site; from most of the collection's experiments

Genes with a site, most supported first, continued:
Sos1, ENSMUSG00000117375, Tmem178, Gm19689, Pkdcc, Zfp36l2, Ppm1b, 1110020A21Rik, Prepl, Camkmt, Gm27178, Srbd1, Rhoq, Gm30794, ENSMUSG00000117361, Gm50041, Ppp1r21, Gm50056, Nrxn1, Crem, Bambi, Mtpap, Svil, ENSMUSG00000117519, Epc1,
Rab18, Gm4833, Ccny, Usp14, Abhd3, 4930563E18Rik, Mib1, Cables1, ENSMUSG00000097440, Riok3, Osbpl1a, Impact, Zfp521, Ss18, ENSMUSG00000084643, Cdh2, Mapre2, Galnt1, Rprd1a, ENSMUSG00000095437, Fhod3, ENSMUSG00000054745, Pik3c3, Syt4, Ammecr1l,
Bin1, Nrep, Gm10548, Srp19, Brd8, Kif20a, Lrrtm2, ENSMUSG00000088059, Mir1949, Matr3, Paip2, ENSMUSG00000091842, Ube2d2a, Pura, Ankhd1, Wdr55, ENSMUSG00000065145, Pcdha1, Pcdha2, Pcdha3, Pcdha7, Pcdha11, ENSMUSG00000073594, Pcdha12, Gm10544,
Pcdhb4, Pcdhb6, Pcdhb10, 3222401L13Rik, Pcdhgc4, Pou4f3, Gpr151, Dpysl3, Jakmip2, Gm43425, Gm50263, Kcnn2, ENSMUSG00000118074, ENSMUSG00000098284, Ap3s1, Atg12, ENSMUSG00000093158, Gm49975, Gm50086, Gm5095, Dtwd2, Gm16283, Dmxl1, Tnfaip8, Gm19466,
Cep120, 9330117O12Rik, Gm33732, Zfp608, Gm4221, Gm24183, Gm37828, ENSMUSG00000118141, ENSMUSG00000088617, Gramd2b, Lmnb1, Marchf3, Gm50201, Slc12a2, Rbm22, Synpo, Rps14, Fbxo38, Spink10, Txnl1, Prdx1-ps, Onecut2, Gm50352, Nedd4l, ENSMUSG00000114210,
Zfp532, Oacyl, Gm50119, Gnal, Mppe1, Impa2, Psmg2, Cep76, ENSMUSG00000117891, Gm50219, Rab27b, Elac1, D730045A05Rik, BC031181, Gm50313, Smad7, Gm20544, Ctif, Ier3ip1, ENSMUSG00000117732, Hdhd2, Katnal2, St8sia5, Atp5f1a, Haus1,
Slc14a2, Gm41790, ENSMUSG00000092973, ENSMUSG00000117870, Gm50292, 4930445N18Rik, Gm52988, Gm50417, ENSMUSG00000118200, Ptgr3, Cyb5a, Timm21, Fbxo15, Bhmt1b, ENSMUSG00000118352, Socs6, Gm50406, Rttn, Mir6359, Tmx3, Gm45871, Ppp6r3, Ndufs8, Rps6kb2, Rbm14,
Gm21992, Zdhhc24, Mrpl11, B4gat1, Gm50388, Yif1a, Rab1b, Pacs1, Sf3b2, Gm50203, Cst6, Sart1, ENSMUSG00000117959, Rnaseh2c, Slc25a45, Capn1, Mrpl49, Fau, Ppp2r5b, Ehd1, Gm14963, Nrxn2, Dnajc4, Stip1, Spindoc,
Slc3a2, Gm25855, Gm24452, Gm25894, ENSMUSG00000108414, Nxf1, B3gat3, Mta2, ENSMUSG00000114220, Eef1g, Incenp, ENSMUSG00000118100, Tmem109, Prpf19, Mrpl16, Osbp, Dtx4, ENSMUSG00000086213, Zfp91, Lpxn, Gm44505, Or9i14, Or9q1, Gm50348, Pcsk5,
Rorb, ENSMUSG00000053279, Aldh1a7, Gm50236, Trpm3, ENSMUSG00000098739, Ptar1, Apba1, Smarca2, Gm50113, Pdcd1lg2, Brd10, Gm50373, Rpl31-ps20, Cstf2t, Prkg1, Minpp1, Gm54639, ENSMUSG00000084512, Rnls, Ifit2, Kif20b, Rpp30, Tnks2, Cpeb3,
Kif11, Fra10ac1, Sorbs1, Aldh18a1, Gm27042, Zfp518a, Mir8092, Tll2, Lcor, Frat2, Gm23113, Morn4, Avpi1, Crtac1, R3hcc1l, Slc25a28, BC037704, Cutc, Cox15, Scd2, Scd1, Npm3, Gm15491, Oga, Cuedc2,
Wbp1l, Nt5c2, Taf5, Neurl1a, Cfap58, Gm30381, Mxi1, ENSMUSG00000118369, Smndc1, ENSMUSG00000117768, Dusp5, Gm50394, Gpam, ENSMUSG00000118099, Tcf7l2, Casp7, Fhip2a, B230217O12Rik, Gm28351, ENSMUSG00000089598, Eif3a, Acbd7, Suv39h2, Cdnf, Msantd7,
Hspa14, Frmd4a, Camk1d, Nudt5, Cdc123, Sec61a2, ENSMUSG00000085818, Upf2, Celf2, Gm13389, Gata3, Mir467e, ENSMUSG00000094327, Gm38156, Trdmt1, Arl5b, Nsun6, Gm38257, Skida1, Dnajc1, Commd3, 4930447M23Rik, Otud1, Gm13377, Enkur,
Thnsl1, Pdss1, ENSMUSG00000069136, Abi1, Acbd5, Hnmt, Psd4, Nrarp, Gm38287, Nelfb, Tubb4b, Sapcd2, Rabl6, Dnlz, ENSMUSG00000086779, Dipk1b, Rexo4, Cacfd1, Wdr5, Gm25541, Gm13421, F730016J06Rik, ENSMUSG00000087196, Tsc1, Rapgef1,
Prrt1b, Mir219a-2, Mir219b, Set, Pkn3, Sh3glb2, Asb6, Ptges, Fnbp1, Ass1, Abl1, Slc25a25, Gm37169, St6galnac6, Tor2a, Gm38299, Hspa5, B3galt9, ENSMUSG00000085599, Cntrl, Gm43128, ENSMUSG00000098312, Or1j15, Rc3h2, Gpr21,
Gm13556, Gm27197, ENSMUSG00000082931, ENSMUSG00000095278, Nr6a1, Arpc5l, Lrp1b, Qtman, Zeb2, Zeb2os, ENSMUSG00000098566, ENSMUSG00000100135, Tnfaip6, Rif1, Arl5a, Cacnb4, Stam2, Ermn, Gm13574, Gm13572, Baz2b, Gm13571, Kcnh7, Fign, Gm13593,
Gm13595, Scn2a, Csrnp3, ENSMUSG00000085386, ENSMUSG00000027022, ENSMUSG00000081257, Cers6, G6pc2, Ppig, Myo3b, Gm13631, Dync1i2, Slc25a12, ENSMUSG00000064263, ENSMUSG00000085439, Map3k20, Rpl36a-ps4, 6430710C18Rik, Gm11084, Scrn3, Cirsr, Chn1os1, Chn1, ENSMUSG00000084791, Hoxd11,
Hoxd8, Hnrnpa3, Gm24574, Ift70b, Ift70a1, Ttn, Cwc22, Gm14463, Pde1a, Dnajc10, Nckap1, Zfp804a, Gm13684, Calcrl, Selenoh, Ube2l6, Or5ak24, Or8k18, Or5j3, Gm20734, Or8k32, Or5t18, Or5t9, Or5d41, Or4c107,
Or4c113, Or4a79, Mtch2, C1qtnf4, Celf1, Acp2, ENSMUSG00000086206, Pacsin3, Harbi1, Atg13, Mir1955, Mapk8ip1, ENSMUSG00000086980, Tspan18, ENSMUSG00000075020, Ttc17, Gm10801, Gm10800, Traf6, Ldlrad3, Fjx1, Slc1a2, Elf5, Abtb2, Caprin1,
Lmo2, Platr14, Cstf3, Tcp11l1, Qser1, Prrg4, Rcn1, Paupar, BB218582, Kif18a, ENSMUSG00000082512, Ano3, Or4f54, Fmn1, Arhgap11a, Gjd2os, Dph6, Gm13972, ENSMUSG00000103562, ENSMUSG00000099470, Knl1, Oip5os1, Rpap1, Tyro3, Tmem87a,
Ganc, Capn3, Stard9, Tgm7, Mapda, Lcmt2, Trp53bp1, ENSMUSG00000081967, Frmd5, Ctdspl2, Mageb3, Slc28a2, Spata5l1, Sema6d, ENSMUSG00000089480, Usp8, Ncaph, Snrnp200, 1810024B03Rik, Ciao1, Tmem127, Adra2b, Kcnip3, Slc20a1, Snrpb,
Nop56, Snord110, Gm24451, Mrps26, 4930473A02Rik, Dnaaf9, Atrn, ENSMUSG00000085566, Adissp, ENSMUSG00000087405, Cenpb, Prnp, Prn, Slc23a2, Pcna, ENSMUSG00000087377, Shld1, Tmx4, Ankef1, Jag1, Macrod2, Pcsk2, Pcsk2os1, Gm5535, Snx5,
Mgme1, Polr3f, Dzank1, Sec23b, Smim26, A930019D19Rik, Ralgapa2, 6430503K07Rik, Foxa2, Nxt1, Cstdc2, Gm14133, Zfp120, Zfp442, Entpd6, Gins1, Mcts2, Bcl2l1, Dusp15, Trp53inp2, Mmp24, Spag4, Cpne1, Rbm12, Gm28036,
Dlgap4, 4930405A21Rik, Rab5if, Rbl1, Rpn2, Mroh8, Manbal, ENSMUSG00000081740, ENSMUSG00000087445, Platr27, Ctnnbl1, D630003M21Rik, Snhg11, Gm25129, Dhx35, Top1, Emilin3, Chd6, Gm45447, Gm14241, Serinc3, 0610039K10Rik, Stk4, Gm11455, Svs4,
Pigt, Ube2c, ENSMUSG00000086453, Acot8, Zswim3, Zswim1, Zfp335, Zfp335os, Elmo2, Zfp663, Zfp334, Zmynd8, ENSMUSG00000092796, Cse1l, Gm25878, Gm23201, ENSMUSG00000077698, Gm14291, Ptpn1, Pard6b, Adnp, Atp9a, ENSMUSG00000086348, Gm14250, Tfap2c,
Stx16, Gnasas1, ENSMUSG00000098342, ENSMUSG00000098535, Prelid3b, Phactr3, Adrm1, Mir124a-3, ENSMUSG00000098051, Ppdpf, Oprl1, Myt1, ENSMUSG00000103881, Zfhx4, Stmn2, Mrps28, Zbtb10, C030034L19Rik, Fabp5, Impa1, Zfand1, Snx16, Ca13, Ca3, Mir124-2hg,
Mir124a-2, ENSMUSG00000082896, Bhlhe22, Mtfr1, Gm37136, Nlgn1, ENSMUSG00000074664, Pld1, Rpl22l1, ENSMUSG00000103827, Mecom, Slc7a14, Gm37834, Ndufb5, Mrpl47, Pex5l, Gm37128, Gm29135, Gm42695, ENSMUSG00000098254, Sox2ot, Gm42693, ENSMUSG00000106096, Smim43, Exosc9,
Ccna2, Gm43820, Ankrd50, Plk4, Mfsd8, Abhd18, Gm2011, 6430590A07Rik, Larp1b, Gm40040, Jade1, ENSMUSG00000103843, D3Ertd751e, Gm26081, Gm18843, Pcdh18, 4930577N17Rik, 5031434O11Rik, Gm38200, ENSMUSG00000103284, Maml3, Gm30074, Nhlrc3, Proser1, ENSMUSG00000105481,
Exosc8, Alg5, Dclk1, Gm26671, ENSMUSG00000104586, Selenot, Erich6, P2ry12, Mbnl1, Dhx36, Plch1, Vmn2r3, Vmn2r5, Lekr1, Ptx3, Gm50014, Schip1, Ift80, Smc4, Bche, Pdcd10, Platr10, Golim4, Fstl5, ENSMUSG00000088463,
Tmem144, Gm37892, ENSMUSG00000056023, Ctso, Lrat, Rbm46os, ENSMUSG00000084596, Tmem131l, Rps3a1, Gm37933, Etv3, Mrpl24, Iqgap3, ENSMUSG00000097280, Mir7011, Lmna, Mex3a, Arhgef2, Rit1, 1500004A13Rik, Gon4l, Clk2, Krtcap2, Trim46, Efna1,
Adam15, Flad1, Shc1, Pmvk, Adar, Rab13, Rps27, Crtc2, Gatad2b, Npr1, Ilf2, Gm4202, Pogz, Psmb4, Pi4kb, Psmd4, Lysmd1, Scnm1, Gabpb2, Gm16740, Mindy1, Cers2, ENSMUSG00000093424, Setdb1, Aph1a,
Vps45, Mtmr11, Sf3b4, ENSMUSG00000097204, Bola1, H2ac21, H2ac20, Gm15444, ENSMUSG00000106431, H2bc21, H2ac18, Gm20634, ENSMUSG00000105610, ENSMUSG00000064796, Terc, Lix1l, Pex11b, Gm42957, Acp6, Prkab2, ENSMUSG00000105245, Pde4dip, Wars2, ENSMUSG00000082415, Gm42538,
Atp1a1, Mab21l3, Gm43243, Nr1h5, Nras, Dennd2c, Dclre1b, Ap4b1, Gm43064, Gm43848, Gm43330, Dram2, Cept1, ENSMUSG00000098108, Ahcyl1, Gstm7, Gstm1, Cyb561d1, Atxn7l2, Gm12525, Cfap276, ENSMUSG00000092718, Gpsm2, Prpf38b, Rnpc3,
S1pr1, Gm9889, Dph5, A930005H10Rik, Gpr88, Gm22361, Sass6, Trmt13, Agl, ENSMUSG00000104678, ENSMUSG00000097311, ENSMUSG00000102729, Dpyd, Gm25013, Rwdd3, Gm42928, Gm42929, A530020G20Rik, Abca4, ENSMUSG00000057359, Mir760, ENSMUSG00000105057, Mettl14, Ndst4, Ank2,
C230031I18Rik, Larp7, Zgrf1, Alpk1, ENSMUSG00000074237, ENSMUSG00000105527, Gm43072, Egf, Rrh, Ostc, Rpl34, Gm42997, Cyp2u1, ENSMUSG00000097761, ENSMUSG00000106313, Cxxc4, ENSMUSG00000097031, Gm43036, Bdh2, Gm43429, Mir6380, Lamtor3, Gm43689, Mttp, Trmt10a,
Gm16559, Adh5, Rap1gds1, Stpg2, Gbp2, Kyat3, Gtf2b, Lmo4, ENSMUSG00000106416, Selenof, Hs2st1, Odf2l, Bcl10, Dnai3, Spata1, Prkacb, Ttll7, Adgrl2, Gm43573, ENSMUSG00000106515, Gm42949, Fubp1, Dnajb4, Usp33, 4930482G09Rik,
Rabggtb, ENSMUSG00000065463, Gm43400, ENSMUSG00000086708, 1810013D15Rik, Cth, Srsf11, Wls, Lyn, Fam110b, Sdcbp, Ca8, Chd7, Asph, ENSMUSG00000092724, ENSMUSG00000085558, Cfap418, ENSMUSG00000106355, Ccne2, Rad54b, Fsbp, Tmem67, ENSMUSG00000065823, ENSMUSG00000092822, Runx1t1,
Slc26a7, Tmem64, Osgin2, Gm24978, Gm11862, Mmp16, Ggh, ENSMUSG00000086017, 1700025O08Rik, Klhl32, Gm11914, Epha7, ENSMUSG00000087316, Casp8ap2, Lyrm2, Ankrd6, Akirin2, Lingo2, Tzmp1, Topors, Smu1, Bag1, Chmp5, Nfx1, Vcp,
Atosb, ENSMUSG00000096974, Unc13b, Atp8b5, Ccdc107, Rmrp, Arhgef39, Tln1, Creb3, Gne, 5730488B01Rik, Zbtb5, Slc25a51, ENSMUSG00000085876, Coro2a, Gm12434, Tex10, Msantd3, Zfp189, Mrpl50, Or13c9, Tmem38b, Klf4, Tmem245, Txn1,
Svep1, Lpar1, Ugcg, Hsdl2, Mup6, Zfp37, Wdr31, Bspry, Alad, Pole3, 4933430I17Rik, Rgs3, Gm11751, Brinp1, Megf9, Gm11228, Gm11250, 2310002L09Rik, Ptprd, Gm11268, Ccdc171, Sh3gl2, Plin2, Rps6, Slc24a2,
Mllt3, Gm12631, Ifnz, Gm49890, Cdkn2a, Elavl2, ENSMUSG00000048747, ENSMUSG00000070891, E130102H24Rik, Dnajc6, Sgip1, Mier1, Dnai4, Dhcr24, Pars2, Cyb5rl, Mrpl37, Cdcp2, Tceanc2, Ndc1, ENSMUSG00000087195, Lrp8, Lrp8os3, Orc1, Prpf38a,
Kti12, 8030443G20Rik, Faf1, Elavl4, Agbl4, Gm12830, Stil, Tal1, Mknk1, Gm29434, Kncn, Uqcrh, Ipp, Tmem69, Nasp, Tesk2, Ptch2, ENSMUSG00000096280, Tmem53, Armh1, Kdm4a, Gm12868, Ermap, P3h1, Rimkla,
Hivep3, Nfyc, Ppt1, Hpcal4, ENSMUSG00000087307, Akirin1, ENSMUSG00000086087, 1700021L23Rik, ENSMUSG00000084757, Gm12915, Cdca8, Airim, Smim12, Gjb3, ENSMUSG00000087510, Zscan20, Phc2, Gm12968, Nhsl3, Sync, Bsdc1, Txlna, Tmem39b, Khdrbs1, 1700003M07Rik,
ENSMUSG00000085517, Pef1, Serinc2, Gm12978, ENSMUSG00000080597, Snora44, ENSMUSG00000064949, Snora16a, ENSMUSG00000080615, ENSMUSG00000105911, Ppp1r8, Ahdc1, Gpatch3, Pigv, Arid1a, Gm29942, Rps6ka1, Hmgn2, Man1c1, Rcan3, Cnr2, Fuca1, Hmgcl, Htr1d, C1qb,
C1qa, 1700037C06Rik, Gm13001, Cdc42, ENSMUSG00000101493, Eif4g3, Hp1bp3, ENSMUSG00000078519, Sh2d5, Kif17, Pla2g2d, Mrto4, Emc1, Mir7020, Pax7, Gm13027, Rcc2, Gm13031, Rsc1a1, Casp9, ENSMUSG00000088395, Gm13230, Gm13223, Gm13222, ENSMUSG00000082195,
Zfp981, Gm21411, Gm13149, ENSMUSG00000094849, ENSMUSG00000087207, Zfp985, Miip, Fv1, Nppa, Exosc10, Srm, Ciroz, Casz1, Dffa, Cenps, Park7, Gm23405, Gm37141, Nol9, Tas1r1, Gpr153, Kcnab2, Nphp4, Lrrc47, Trp73,
Gm13133, Prxl2b, Hes5, Gm20421, Mib2, Gm16008, 9430015G10Rik, Agrn, Krit1, Ankib1, Cdk14, Gtpbp10, Zfp804b, Slc25a40, Elapor2, Gm15734, Gm43519, ENSMUSG00000085352, Gm43523, Gm52805, Speer4cos, Gm43490, Gnat3, Phtf2, Tmem60,
Fgl2, Fam185a, Napepld, Gm16113, ENSMUSG00000106269, ENSMUSG00000105987, Abcb8, Nub1, Gm43143, Gm43610, Cnpy1, ENSMUSG00000093875, Ube3c, Cenpa, Agbl5, ENSMUSG00000107201, Cgref1, Slc5a6, Atraid, Zfp513, Ppm1g, Nrbp1, Gm9970, Ift172, AI839979,
Babam2, Gm43312, Gm43692, Ctbp1, Maea, Fgfr3, ENSMUSG00000106896, Mxd4, Nop14, Grk4, 4930478P22Rik, Psapl1, Gm20052, Gm22779, Rab28, Mir6414, Prom1, Tapt1, Gm42984, ENSMUSG00000105136, ENSMUSG00000105224, Gm43509, Qdpr, Gm29036, Lcorl,
ENSMUSG00000105459, 4930405L22Rik, ENSMUSG00000092309, Gm20475, Gm43426, Adgra3, Gm42460, Gm42613, Gm43176, Pi4k2b, Anapc4, Sel1l3, Rbpj, Gm43266, Gm43396, Gm43199, Gm42480, Gm43041, Gm8182, Pgm2, Gm15823, C030018K13Rik, ENSMUSG00000093029, ENSMUSG00000097640, ENSMUSG00000106205,
Gm43289, Gm42727, ENSMUSG00000106768, Gm43772, Gm43795, Phox2b, Tmem33, Bend4, ENSMUSG00000097840, ENSMUSG00000106832, Shisa3, ENSMUSG00000106947, Atp8a1, Gabrg1, Gabrb1, Gm42734, Ociad2, C78283, Lnx1, Gm28865, Exoc1l, Cracd, ENSMUSG00000072852, Arl9, Polr2b,
Noa1, Gm43594, Cenpc1, ENSMUSG00000106282, Gm42794, ENSMUSG00000007457, Gm28434, Utp3, Slc4a4, Ankrd17, Rchy1, Thap6, G3bp2, Naaa, Shroom3, 2010109A12Rik, Ccni, Mrpl1, Gm42602, Gm42601, Gm2861, Gm33969, Antxr2, Prkg2, Gm35394,
Lin54, ENSMUSG00000088742, Coq2, Abraxas1, Gm43514, Gm42619, ENSMUSG00000104684, Gm42620, Slc10a6, Gm43547, Klhl8, ENSMUSG00000095133, ENSMUSG00000097877, Thoc2l, Gm43817, Gm32736, Gm32921, Gm42916, Cdc7, Gm43423, Btbd8, Glmn, Rpap2, Dipk1a, Gm9850,
Ccdc18, Tmed5, Gm43364, Idua, Tmed11, Zfp1007, A430073D23Rik, Gm35315, Gtpbp6, Galnt9, Chek2, Hscb, Gm42489, Gm42488, ENSMUSG00000104538, ENSMUSG00000099010, Ficd, Sart3, Iscu, Usp30, Myo1h, ENSMUSG00000107054, Rnf10, Triap1, Gatc,
Cox6a1, ENSMUSG00000107288, Rplp0, Bicdl1, Srrm4, Gm43122, Suds3, ENSMUSG00000086047, Taok3, Pebp1, Rfc5, ENSMUSG00000086075, Gm9754, ENSMUSG00000082365, Gm43052, Gm43051, ENSMUSG00000080412, Lhx5, Lhx5as1, Slc8b1, Oas1c, Oas1b, Rph3a, Acad10, Brap,
Fam216a, Gpn3, Arpc3, Anapc7, Anapc5, Orai1, ENSMUSG00000106555, AI480526, Bcl7a, ENSMUSG00000087336, Clip1, Denr, Ogfod2, ENSMUSG00000085433, Pitpnm2, Cdk2ap1, Gm37415, Kmt5a, Snrnp35, Atp6v0a2, Ncor2, Dhx37, Gm43752, Aacs, Gm42498,
Fzd10os, Fzd10, Rimbp2, Mrps17, Nupr2, Vkorc1l1, Asl, Rabgef1, Gm42995, Rcc1l, B230377A18Rik, Gtf2i, Gtf2ird1, Gm42882, Gm42885, Clip2, Gm42884, Mlxipl, Nsun5, Por, Fis1, Plod3, Znhit1, Vgf, Ap1s1,
Pop7, 9130604C24Rik, ENSMUSG00000029720, Fbxo24, Lrch4, Agfg2, Ppp1r35, Zfp113, Gm42815, Sun1, Cox19, Mafk, Mad1l1, Eif3b, Chst12, Lfng, Gm43703, Brat1, ENSMUSG00000084934, ENSMUSG00000097947, Wipi2, Fbxl18, Actb, Zfp12, Ints15,
Gm42501, Grid2ip, Rac1, Ccz1, ENSMUSG00000093856, Bhlha15, Atp5mf, Zkscan5, Usp12, ENSMUSG00000104845, Rpl21, Gm43460, Mtus2, Gm15409, Gm42791, 5930430L01Rik, Medag, Gm43151, Hsph1, Gm42642, Gm26696, Gm44424, Pon2, Asb4, Asns,
Mios, Gm26075, Phf14, Thsd7a, Smim30, 1110019D14Rik, Gm44412, Ppp1r3a, St7, Gm42852, Lsm8, ENSMUSG00000106874, Fam3c, ENSMUSG00000043340, Gm42547, Gm37978, Rbm28, Impdh1, Strip2, Nrf1, Zc3hc1, Klhdc10, Tmem209, Ssmem1, Cep41,
ENSMUSG00000099073, Gm44296, Mest, Klf14, Gm14532, Gm43154, Chchd3, Exoc4, Gm1401, Gm13853, Akr1b1, Akr1b8, Bpgm, Cald1, ENSMUSG00000029837, Trim24, Zc3hav1, Ift56, Fmc1, Mrps33, Ssbp1, Tas2r137, Trbv19, ENSMUSG00000076490, Fam131b,
Tcaf3, Tcaf1, Or2f2, Or6b1, Gm17472, 9430018G01Rik, Tpk1, Gm43883, Cntnap2, Ezh2, Rny3, Zfp212, Gm6443, Lrrc61, Gm38804, Gimap9, Igf2bp3, Fam221a, Osbpl3, C530044C16Rik, Nfe2l3, Hnrnpa2b1, Snx10, Skap2, Gm44077,
Hoxa5, Gm4872, Creb5, Cpvl, Scrn1, Gars1, Neurod6, Kbtbd2, ENSMUSG00000108080, Lancl2, Abcg2, BB365896, Gm45060, Gprin3, Snca, Smarcad1, Hpgds, Igkv2-137, Igkv1-132, Igkv1-131, Gm18980, Igkv9-129, ENSMUSG00000105005, Igkv9-124, Igkv9-123,
Igkv9-119, Igkv2-112, Igkv1-35, Rpia, Gm44186, Rnf103, ENSMUSG00000107406, Kdm3a, Immt, Gm44771, Retsat, Elmod3, Dnah6, Suclg1, Lrrtm1, 6330415B21Rik, Gm44435, Ctnna2, Gm44242, Hk2, Mrpl53, ENSMUSG00000087578, Dctn1, Stambp, Paip2b,
Sfxn5, Tprkb, Nat8f1, Timcc, Snrnp27, Gm44418, Cnbp, ENSMUSG00000107798, Copg1, Abtb1, Klf15, Gm45218, Ccdc174, Gm44712, 4930590J08Rik, Nr2c2, Mrps25, Adamts9, Gm22312, Slc25a26, Uba3, Frmd4b, 4930595L18Rik, Foxp1, Gm18422,
Shq1, Ppp4r2, ENSMUSG00000107806, ENSMUSG00000097834, Gm44449, Gm44441, Gm25656, Cntn6, Cntn4, Gm38167, Arl8b, ENSMUSG00000100219, Thumpd3, Gm43868, Cpne9, Camk1, Rpusd3, Sec13, Gm44167, Gm43932, Timp4, Efcab12, Tmcc1, Washc2, 9530062K07Rik,
Csgalnact2, Zfp9, ENSMUSG00000118520, Lrtm2, Adipor2, Wnt5b, Erc1, Gm44148, Phc1, Apobec1, Gm5112, Necap1, C1ra, C1rb, Phb2, Emg1, Ptpn6, Lrrc23, Ing4, Gm44597, Lpar5, Chd4, Mrpl51, Ncapd2, Mir3098,
Ferry3, Tulp3, Gm26770, Ybx3, Smim10l1, Lrp6, Gpr19, 2810454H06Rik, Cdkn1b, Gm22881, Eif4a3l1, Atf7ip, Gm44140, Rerg, Strap, Lmo3, ENSMUSG00000108147, Gm7384, Kcnj8, ENSMUSG00000107839, C2cd5, Sox5os2, Bcat1, Bhlhe41, Fgfr1op2,
Ints13, Bmal2, Gm15763, Ipo8, 2610017A05Rik, Sinhcaf, Resf1, Bicd1, Prkcg, Ndufa3, Oscar, Leng1, Gm15929, Tsen34, Mboat7, Rps9, Ttyh1, Dnaaf3, Rpl28, Shisa7, Isoc2a, Gm44983, Zfp628, Zfp579, Zfp524,
Fiz1, Gm44973, Zfp784, U2af2, Gm45133, Zfp444, Gm45069, Zfp667, ENSMUSG00000109080, Zfp582, Or6z7, Gm22649, Zik1, Vmn1r-ps49, Zfp551, Zscan18, ENSMUSG00000109594, Zfp329, Zfp110, Zfp324, Zfp446, Mzf1, Crxos, Bicra, Ap2s1,
Dact3, 9330104G04Rik, Psg16, Ccdc61, Mypop, Rsph6a, Fbxo46, Qpctl, Snrpd2, Opa3, Rtn2, Polr1g, Relb, Apoe, Zfp108, Zfp94, Rps19, Grik5, Zfp526, Dedd2, Cic, ENSMUSG00000108503, Erich4, Dmac2, Nlrp4a,
Egln2, Coq8b, Gm20479, Sptbn4, Blvrb, Sertad1, Hipk4, Akt2, Zfp607b, Zfp60, Zfp850, Psmc4, Plekhg2, Zfp36, Gm44710, Paf1, Med29, ENSMUSG00000108925, Acp7, Gm44618, Fbxo17, Map4k1, Eif3k, Psmd8, Zfp27,
Mir7668, Zfp74, ENSMUSG00000063623, Gm26920, Zfp566, Capns1, Gm26810, Ovol3, 1700020L13Rik, Wdr62, Proser3, Mir9769, Hspb6, Lin37, Cox6b1, Gm29439, Lsr, Fam187b, Scgb1b26-ps, Chst8, Gm35611, Cep89, Faap24, ENSMUSG00000097509, Dpy19l3,
Zfp507, E130304I02Rik, Gm38285, Gm37452, ENSMUSG00000099715, Zfp536, Uri1, ENSMUSG00000074903, AI987944, Gm17102, AW146154, Gm20449, 2610021A01Rik, Zfp788, Zfp141, Zfp719, 1700028J19Rik, 2410002F23Rik, Gm28496, Akt1s1, Tbc1d17, Mir707, Irf3, Bcl2l12, Prr12,
Nucb1, Ca11, Dbp, ENSMUSG00000003271, Lmtk3, Tmem143, Syngr4, Sergef, Tmem86a, Gm45474, Gm14377, Dbx1, Prmt3, Gm45235, Gas2, Nipa2, ENSMUSG00000087178, Gm44509, Nipa1, Gabra5, Gm44936, ENSMUSG00000094923, Snrpn, Mir344b, Mir344,
Mir344-2, Mir344g, A330076H08Rik, Mir344f, Mkrn3, Otud7a, 4930554H23Rik, Mphosph10, Mcee, Entrep2, Tm2d3, Pcsk6, Gm20684, Mef2a, Gm44668, Gm37620, ENSMUSG00000108778, Gm44737, Slco3a1, ENSMUSG00000069196, Aen, Gm44815, Mir9-3, ENSMUSG00000108616, Gm45168,
Gm45169, Idh2, Ttll13, Prc1, Unc45a, Fes, Blm, Nmb, Sec11a, Ndufs6b, Pde8a, Homer2, Gm45088, Sh3gl3, Gm45089, 4933430H16Rik, Gm10610, Gm45838, Gm44826, Arnt2, Fah, Gm6230, Tmem135, Gm44995, Gm44861,
Crebzf, Tmem126b, Dlg2, Gm45159, Gm45161, Prcp, Gm15413, Gm22226, Rpl15-ps5, Clns1a, Rsf1os2, Thap12, ENSMUSG00000086477, Wnt11, Gdpd5, Klhl35, Rps3, Snord15a, Xrra1, Coa4, Fchsd2, Lamtor1, Tomt, Art5, Rrm1,
Or52b4i, Or52i2, Or51s1, Or52ab7, Or51ag1, Fhip1b, Gm45885, Smpd1, Apbb1, Or10ab5, Eif3f, Lmo1, Stk33, 1700095J03Rik, Dennd2b, Zfp143, Swap70, Rnf141, Irag1, Ctr9, Zbed5-ps, Dkk3, ENSMUSG00000085049, Gm24154, Gm34225,
ENSMUSG00000030664, Sox6, ENSMUSG00000108303, Coq7, Tmc7, Gde1, Vps35l, ENSMUSG00000108979, Gpr139, Acsm5, Rexo5, Eri2, Lyrm1, Dcun1d3, E130201H02Rik, Mosmo, ENSMUSG00000097343, Eef2k, ENSMUSG00000053358, ENSMUSG00000108697, Gm45191, Tnrc6a, Nsmce1, Il4ra, Sbk1,
Cln3, Ypel3, ENSMUSG00000055323, Ino80e, Hirip3, Tmem219, Gm21984, Cdipt, Cdiptos, Prrt2, Kif22, Gm44729, Zfp764l1, Zfp764, Zfp689, B130055M24Rik, Rnf40, Cfap119, Ctf1, Fbxl19, Hsd3b7, Stx4a, Gm21974, Vkorc1, Bckdk,
Fus, Tgfb1i1, Bag3, ENSMUSG00000108713, Wdr11, ENSMUSG00000108504, Gm23847, Gm52996, Pstk, Hmx2, ENSMUSG00000108858, Gm45671, Gm28747, Adam12, ENSMUSG00000109898, ENSMUSG00000110078, C030029H02Rik, C230079O03Rik, Ebf3, Tcerg1l, Bnip3, Dpysl4, Gm16201, Or13a19, Zfp941,
Rnh1, Lrrc56, Mir210, Tmem80, Deaf1, Taldo1, Mob2, Ctsd, Lsp1, Gm49394, Tssc4, Cdkn1c, Osbpl5, Shank2, LTO1, Tpcn2, Zfp358, Fcor, Gm39121, Map2k7, Gm49320, Timm44, ENSMUSG00000109515, Gm31135, Gm45074,
4930453L07Rik, Gm44516, Lig4, Myo16, Gm44784, Naxd, Ankrd10, Mir7238, Gm45592, Arhgef7, ENSMUSG00000109582, Tubgcp3, 4931415C17Rik, Mcf2l, Gm15349, Tfdp1, Cdc16, Mcph1, Agpat5, 6820431F20Rik, 2610005L07Rik, ENSMUSG00000095766, ENSMUSG00000110574, Nek3, Vps36,
Thsd1, Smim19, Slc20a2, Plat, Gpat4, ENSMUSG00000103925, Golga7, Sfrp1, ENSMUSG00000053979, Gm30692, Gm45745, Nsd3, Ddhd2, Gm17484, Ash2l, Fnta, Adrb3, ENSMUSG00000109674, Gm1698, Gm45489, Rnf122, Gtf2e2, ENSMUSG00000049476, ENSMUSG00000097442, Gm9951,
Dctn6, Saraf, Gm45626, Gm6203, Tusc3, Fgf20, Zdhhc2, B430010I23Rik, Mtus1, Frg1, Gm6284, ENSMUSG00000084702, Mtnr1a, Cfap97, Slc25a4, Helt, Acsl1, Irf2, Gm16675, Tenm3, ENSMUSG00000100706, Gm45829, Gm45455, Gm45341, ENSMUSG00000110246,
Aga, Vegfc, Spcs3, Wdr17, Glra3, Fbxo8, Cep44, Aadat, Nek1, Palld, Gm24580, Tll1, Cpe, Klhl2, Tmem192, Gm45242, Apela, Gm45886, Gm32568, Gm45880, Nat2, Nat3, ENSMUSG00000087266, Gm15654, Lzts1,
Zfp930, Zfp781a, ENSMUSG00000110514, Ndufa13, Tssk6, Yjefn3, Gatad2a, ENSMUSG00000079033, Kxd1, Lsm4, Rab3a, Rpl18a, Use1, Ocel1, Mrpl34, Ccdc194, Bst2, Mvb12a, Fcho1, Tpm4, Calr3, 1700030K09Rik, Med26, Tmem38a, Smim7,
Tom1, Gm45822, Prmt9, Gm45286, Gm45288, Lsm6, Gm45602, Gm39288, ENSMUSG00000109738, Gm45431, Inpp4b, Rnf150, Tbc1d9, ENSMUSG00000074228, Dnajb1, Ddx39a, Adgrl1, ENSMUSG00000074215, Mri1, Trmt1, ENSMUSG00000003812, Prdx2, Rnaseh2a, Thsd8, Get3,
Wdr83, Wdr83os, Zfp791, Mylk3, 4921524J17Rik, 1700051O22Rik, Dnaja2, Siah1a, ENSMUSG00000074178, N4bp1, ENSMUSG00000098434, ENSMUSG00000098684, Gm10637, Tent4b, Gm35850, Gm35963, Chd9, Gm45640, Gm45643, Gm6658, Rpgrip1l, Fto, Gm45290, Gm45293, ENSMUSG00000110304,
ENSMUSG00000080613, Mt1, Nup93, Gm15889, Spmip8, Cfap263, Gm31518, Gm6013, Setd6, ENSMUSG00000110661, ENSMUSG00000077272, Gm17997, Gm39234, Ciao2b, Phaf1, E2f4, Fbxl9, Agrp, Gm5914, Pskh1, Dus2, Ddx28, Chtf8, Nob1, ENSMUSG00000110508,
ENSMUSG00000109868, Zfhx3, Mir3108, Zfp612, Vac14, Cog4, Sf3b3, Ddx19a, Aars1, ENSMUSG00000084808, Gm24793, Zfp1, Bcar1, Adat1, Gm22827, Maf, Atmin, Bco1, Cdh13, Dnaaf1, Hsdl1, Taf1c, Cibar2, Gse1, Gm26971,
Mir7687, 1700016A09Rik, Clmb, Gm18709, Fbxo31, ENSMUSG00000097812, Slc7a5, ENSMUSG00000074052, Il17c, Snai3, Aprt, Acsf3, Gm39271, Ankrd11, 2810013P06Rik, 4732419C18Rik, Gm45866, Pgbd5, Irf2bp2, Gm45746, Gm10722, Gm11168, Gm10720, Gm10719, Gm10718,
Gm10717, Gm17535, Mir101c, Alkbh8, Cwf19l2, Gucy1a2, ENSMUSG00000110691, ENSMUSG00000094086, Cfap300, Mre11a, Ankrd49, Gm47214, Vstm5, Med17, Chordc1, Zfp558, Or1m1, Or7g28, Gm7751, Zfp26, Cdkn2d, Slc44a2, Gm39302, Qtrt1, Gm16853,
Smarca4, Ldlr, ENSMUSG00000097155, Spc24, Acp5, Bmper, Gm3028, Gm10701, Dpy19l1, Gm47772, Gm18377, Eepd1, Igsf9b, Ntm, Aplp2, Prdm10, 4930517E14Rik, ENSMUSG00000106368, Gm47777, Gm27165, Kirrel3, Srpra, Foxred1, Rpusd4, Sir2l1,
Pus3, Chek1, Gm27219, ENSMUSG00000077401, Tmem218, Slc37a2, Gm48081, Tbrg1, Or8c14, Or8g2b, Zfp202, Gramd1b, ENSMUSG00000111504, Gm21915, Gm16096, ENSMUSG00000064791, Ubash3b, Mir100hg, Gm36799, Gm30373, Usp2, Rnf26, Gm26737, Gm49380, Abcg4,
C2cd2l, Cenatac, Tmem25, Gm48702, ENSMUSG00000096202, Sik3, Zpr1, ENSMUSG00000110864, Cadm1, ENSMUSG00000111570, Tmprss5, Ttc12, Ncam1, Bco2, Il18, Fdxacb1, Cfap68, Poglut3, 4930550C14Rik, Rab39a, Slc35f2, Gm16380, Dmxl2, ENSMUSG00000087801, Ireb2,
Gm47887, ENSMUSG00000076281, Hmg20a, Peak1, Lingo1, Man2c1, Man2c1os, Neil1, Scamp5, Mpi, Edc3, Ubl7, Sema7a, Islr2, 1600029O15Rik, Loxl1, Cd276, Neo1, Hexa, Celf6, Myo9a, Senp8, Thsd4, ENSMUSG00000111169, Tle3,
ENSMUSG00000074256, Gm47240, Rplp1, Glce, Mir5133, ENSMUSG00000111232, ENSMUSG00000094201, Map2k5, Smad6, Snapc5, Dis3l, Dpp8, Spg21, Oaz2, Gm22657, Rab8b, Rps27l, ENSMUSG00000089450, Tpm1, Tln2, Gm47110, C2cd4b, Gm47233, Polr2m, Gm37581,
Gm27255, Tex9, Gm37234, Rab27a, Nr1h2-ps, Gm28622, Gm16551, Gm20649, Gm28182, Atosa, Scg3, Bmp5, Gm5746, ENSMUSG00000065037, Mto1, Gm17324, Phip, Hmgn3, Gm29054, Sh3bgrl2, ENSMUSG00000111820, Tent5a, Gm22830, Gm29395, Pcolce2,
Gm16127, Atr, 1700065D16Rik, Gm37195, Tfdp2, Zbtb38, ENSMUSG00000101209, ENSMUSG00000104167, ENSMUSG00000046995, Dbr1, Gm28267, Ppp2r3a, Ephb1, Bfsp2, Nphp3, Gm33054, Acp3, Atp2c1, Pik3r4, Rpl29, Dcaf1, Hemk1, Rbm5, Gm37436, Ip6k1,
4930535L15Rik, Dag1, Amt, Rhoa, Tcta, Klhdc8b, Impdh2, Slc25a20, Ip6k2, Pfkfb4, Gm38004, Map4, Cspg5, Mir6236, Ptpn23, Nradd, Ccdc12, Gm42470, ENSMUSG00000097821, Trim71, Dync1li1, Tgfbr2, Gm20397, ENSMUSG00000098161, Acaa1a,
Exog, 4930516B21Rik, Csrnp1, ENSMUSG00000111639, 5830454E08Rik, Gm47064, Nktr, Gm47121, Zfp105, 1110059G10Rik, Kif15, Exosc7, Zdhhc3, Ppp2r3d, Praf2, Mir1198, Otud5, Pim2, Usp9x, Fundc1, Zfp300, Gm5124, Gm24535, Nkrf, Cul4b,
Mcts1, Aifm1, Slc25a14, Rbmx2, Mmgt1, Rbmx, Cdr1os, Gm53013, Hmgb3, Xlr3a, Gm20455, Flna, ENSMUSG00000081375, Dkc1, F8, Fundc2, Vbp1, Rab39b, Gm25421, Pcyt1b, Klhl15, Amer1, Eda2r, Pdzd11, Kif4,
Nono, Pin4, Fam236d, Chic1, Jpx, ENSMUSG00000099189, Ftx, ENSMUSG00000099126, 5330434G04Rik, Lpar4, Sh3bgrl, Gm44593, Hdx, Pabpc5, Cldn34c1, Tceal8, Morf4l2, Zcchc18, Slc25a53, Tsr2, Tspyl2, Mageh1, 9530051G07Rik, Foxr2, Ubqln2,
Acot9, Map7d2, Sh3kbp1, Cdkl5, Gemin8, Gpm6b, Ofd1, Trappc2, Gm15232, Tmsb4x, Gm15726, ENSMUSG00000086695, Eif2s3y, Uty, Gm29499, Gm28833

Transcription factor: Pou3f2 (POU domain, class 3, transcription factor 2)
